MP_MISALIGNED_INCISORS
Mus musculus, MSigDB 2026.2.Mm, Mammalian Phenotype Ontology

abnormal alignment of the upper and lower incisor teeth, usually resulting in malocclusion; in gnawing rodents, where incisors are rootless and grow continually, signs of incisor malocclusion include uneven wear patterns, sloping of the cutting edges, fractured teeth, altered pigmentation, and obvious pathological overgrowth of the incisors

Exact source: MP:0030541

Members (12):
Antxr1 Ccnd1 Ctnnb1 Fgf9 Fgfr3 Ibsp Ltbp3 Mast4 Mtf2 Pitx2 Pkhd1 Tgfb1
